# phosphopyruvate hydratase activity

Organism: Candida parapsilosis CDC317
Source: Gene Ontology annotations
Aspect: molecular function
Evidence codes: IEA electronic annotation

Catalysis of the reaction: 2-phospho-D-glycerate = phosphoenolpyruvate + H2O.

Genes annotated directly (1):
- CPAR2_207000 (uncharacterized protein): enables, IEA

Identifier: GO:0004634
Synonyms: 2-phospho-D-glycerate-hydrolase activity
Parent terms: is a hydro-lyase activity
